# CENPH

Organism: Homo sapiens
Source: Enrichr library BioPlex 2017
Set type: proteins that physically interact with the named protein or belong to its complex
Resource: http://bioplex.hms.harvard.edu/

Genes (14):
TEKT2, GGA1, ODAD3, CENPU, SYCE3, IFT57, ING2, CCDC40, DGCR8, RASSF7, LMAN2, BSPRY, ACOX3, CCDC107
